Organism: Homo sapiens
Source: GenCC gene-disease validity submissions

Genes (1):
- TBX1 (T-box transcription factor 1): strong (autosomal dominant, PanelApp Australia) PMID:16684884 PMID:20301696; definitive (autosomal dominant, G2P) PMID:14585638

Disease: DiGeorge syndrome
Identifier: MONDO:0008564
